Organism: Bos taurus
Source: Gene Ontology annotations
Aspect: cellular component
Evidence codes: IDA direct assay; IEA electronic annotation

Genes annotated directly (2):
- HID1 (HID1 domain containing): located in, IEA
- USO1 (USO1 vesicle transport factor): located in, IDA PMID:1512287

GO term: cytoplasmic side of Golgi membrane
The leaflet of the Golgi membrane that faces the cytoplasm, including any protein embedded in, attached to, or peripherally associated with it.
Identifier: GO:0098548
Parent terms: is a cytoplasmic side of membrane; part of Golgi membrane
